hyaluronan biosynthetic process
Bos taurus, Gene Ontology annotations

The chemical reactions and pathways resulting in the formation of hyaluronan, the naturally occurring anionic form of hyaluronic acid. Hyaluronan is a type of non-sulfated glycosaminoglycan composed of the repeating disaccharide unit beta(1,4)-D-glucuronic acid-beta(1,3)-N-acetyl-D-glucosamine.

Identifier: GO:0030213
Synonyms: hyaluronan anabolism; hyaluronan biosynthesis; hyaluronan formation; hyaluronan synthesis
Parent terms: is a glycosaminoglycan biosynthetic process; is a hyaluronan metabolic process
Aspect: biological process
Evidence codes: IBA biological aspect of ancestor; IEA electronic annotation; ISS sequence or structural similarity

Genes annotated directly (6):
- HAS3 (hyaluronan synthase 3): involved in, IEA
- IL1B (interleukin 1 beta): involved in, IEA
- HAS2 (hyaluronan synthase 2): involved in, IBA; IEA; ISS
- ABCC5 (ATP binding cassette subfamily C member 5): involved in, IEA
- HAS1 (hyaluronan synthase 1): involved in, IBA; IEA
- DERPC (DERPC proline and glycine rich nuclear protein): involved in, IBA
